Organism: Mus musculus
Source: miEAA, miRWalk GO mature

microRNAs (11):
- mmu-miR-181a-5p
- mmu-miR-17-5p
- mmu-miR-324-3p
- mmu-miR-136-5p
- mmu-miR-340-5p
- mmu-miR-190a-5p
- mmu-miR-7b-5p
- mmu-miR-34b-5p
- mmu-miR-223-3p
- mmu-miR-15a-5p
- mmu-miR-9-5p

microRNA set: GO0071339 mll1 complex
